Organism: Mus musculus
Source: MSigDB 2026.2.Mm, Mammalian Phenotype Ontology

Members (44):
Npr2, Csf1, Cyp11b1, Cdkn1b, Egr1, Fancl, Fshr, Mcm8, Lhb, Fzd1, Timp1, Lef1, Ap3b1, Pten, Cables1, Afp, Wnt7a, Igf2r, Acsl4, Cdh5, Npc1, Brca1, Aqp4, Lhcgr, Hoxa11,
Errfi1, Arid5b, Chd2, Fau, Ash1l, Bmpr1b, Cdc73, Pgr, Cav1, Gata4, Kpna1, Brip1, Pax8, Lepr, Esr1, Cenpb, Chst10, Cyp27b1, Cyp19a1

Gene list: MP_ABNORMAL_ENDOMETRIUM_MORPHOLOGY
any structural anomaly of the glandular mucous membrane lining of the uterine cavity that is hormonally responsive during the estrous/menstrual cycle and during pregnancy
Exact source: MP:0004896
